Organism: Macaca mulatta
Source: Gene Ontology annotations
Aspect: biological process
Evidence codes: IEA electronic annotation

Genes annotated directly (2):
- DCHS1 (dachsous cadherin-related 1): involved in, IEA
- NOTCH1 (notch receptor 1): involved in, IEA

GO term: cell migration involved in endocardial cushion formation
The orderly movement of a cell from one site to another that will contribute to the formation of an endocardial cushion. The endocardial cushion is a specialized region of mesenchymal cells that will give rise to the heart septa and valves.
Identifier: GO:0003273
Parent terms: is a cell migration involved in heart development; part of endocardial cushion formation
